Organism: Homo sapiens
Source: miEAA, miRWalk GO mature

microRNAs (20):
- hsa-miR-1260b
- hsa-miR-1-3p
- hsa-miR-193b-3p
- hsa-miR-153-3p
- hsa-miR-34a-5p
- hsa-miR-25-3p
- hsa-miR-222-3p
- hsa-miR-92a-3p
- hsa-miR-221-3p
- hsa-miR-615-3p
- hsa-let-7e-5p
- hsa-miR-3619-5p
- hsa-miR-324-5p
- hsa-miR-7-5p
- hsa-miR-93-5p
- hsa-let-7b-5p
- hsa-miR-484
- hsa-miR-22-3p
- hsa-miR-99b-5p
- hsa-miR-16-5p

microRNA set: GO0007006 mitochondrial membrane organization
